Organism: Mus musculus
Source: Alliance of Genome Resources disease annotations
Evidence codes: IEA electronic annotation; TAS traceable author statement

Associated genes (2):
- Slc22a5 (solute carrier family 22 (organic cation transporter), member 5): implicated via orthology, IEA based on SLC22A5 (Hsa) | implicated, TAS (Slc22a5<jvs>) PMID:8155735; TAS (Slc22a5<jvs>); TAS (Slc22a5<jvs>) PMID:3352223; 5 more
- Slc22a21 (solute carrier family 22 (organic cation transporter), member 21): implicated via orthology, IEA based on SLC22A5 (Hsa)

Disease: systemic primary carnitine deficiency disease
An amino acid metabolic disorder that involves defective proteins called carnitine transporters, which bring carnitine into cells and prevent its escape from the body preventing the body cannot utilize fats for energy.
Identifier: DOID:14365
Synonyms: carnitine transporter deficiency; carnitine transporter, plasma-membrane, deficiency of; Carnitine uptake defect; Carnitine Uptake Deficiency; CDSP; CUD
Parent terms: is a cardiomyopathy; is a muscular disease; is a Hyperammonemia; is a amino acid metabolic disorder
